Organism: Homo sapiens
Source: Harmonizome dataset GeneRIF Biological Term Annotations
Set type: biological term
Association: gene-biological term associations from literature-supported statements describing functions of genes
Measurement: association by literature curation

Genes (788):
ABCA1, ABCA4, ABCA7, ABCB1, ABCC6, ABCD1, ABCG2, ABCG5, ABCG8, ABL1, ACAD9, ACSL3, ACSL5, ACTBP2, ADAM12, ADD2, ADIPOQ, ADM, ADORA2A, ADRB1, ADRB3, AGER, AGTR1, AHCY, AIP,
AIRE, AKT1, ALAD, ALDH1A3, ALK, ALMS1, AMD1, AMH, ANGPT1, ANGPT2, ANK1, ANXA2, ANXA3, APAF1, APC, APEX1, APEX2, APOA1, APOA4, APOA5, APOB, APOBEC3F, APOBEC3G, APOC1, APOE,
APOH, APP, AQP2, AQP4, AR, ARHGEF6, ARID1A, ARID1B, ARMS2, ARSA, ARVCF, ARX, AS3MT, ATF4, ATL1, ATM, ATP13A2, ATP1A2, ATP7B, ATR, AURKA, AVP, BAAT, BAX, BCL2,
BCL2L1, BCL2L11, BCR, BDNF, BGN, BID, BIRC5, BLK, BMP15, BRAF, BRCA1, BRCA2, BSG, BTG2, BTK, C1D, C3, C4A, C4B, C6, C9orf72, CA2, CA5A, CA5B, CA9,
CALCA, CALR, CAMP, CARD11, CASP8, CASR, CAT, CATSPERZ, CAV1, CAV3, CBL, CBS, CCK, CCL17, CCL2, CCL5, CCNB2, CCND1, CCR5, CCT6B, CD14, CD164, CD177, CD19, CD209,
CD34, CD36, CD38, CD4, CD40, CD44, CD55, CD68, CD74, CD86, CD99, CDH1, CDH3, CDK4, CDK5RAP3, CDKN2A, CDKN2C, CDR2, CEACAM5, CELF1, CENPO, CERS3, CETP, CFH, CFI,
CFL1, CFTR, CHAT, CHCHD4, CHEK1, CHEK2, CHRNA3, CHRNA7, CHRNA9, CLCN1, CLDN2, CLDN3, CLDN4, CLDN5, CLDN7, CLSPN, CLU, CNGA1, CNR1, CNTF, COL1A1, COL2A1, COL6A4P1, COL7A1, COMT,
COTL1, COX18, CPT2, CR1, CRABP2, CREB1, CREB3L2, CREBBP, CRLF2, CRP, CRYGD, CSF2, CSF3, CSNK1E, CST3, CTLA4, CTNNB1, CX3CL1, CX3CR1, CXCL10, CXCL11, CXCL12, CXCL8, CXCR4, CYBB,
CYP1A1, CYP21A2, CYP27A1, CYP2A6, CYP2B6, CYP2C19, CYP2C8, CYP2C9, CYP2E1, CYP2F1, DAPK1, DBH, DCLRE1A, DES, DGKE, DGKG, DGKZ, DHRS2, DHRS4, DIAPH1, DICER1, DISC1, DKK3, DLD, DLG2,
DLL1, DLL4, DMPK, DNA2, DND1, DNMT3A, DNMT3B, DOK1, DPP9, DRD2, DYRK1A, DYRK4, E2F1, E2F3, EDNRA, EEF1A1, EGF, EGFR, EGLN1, EGR2, EHD3, EIF2AK2, EIF2B2, EIF6, ELN,
ELOVL1, ELOVL4, EMB, ENPP1, EP300, EPCAM, EPHA1, EPHX1, ERBB2, ERCC1, ERCC4, ERG, ESR1, ESR2, ESRRA, ETV1, EYS, EZH2, EZR, F13A1, F3, F8, FAAH, FADS1, FAF1,
FAM13A, FAS, FASN, FBXO7, FCGR2A, FCN2, FDCSP, FGA, FGB, FGF2, FGF23, FGF3, FGF7, FGFR3, FKBP6, FKBP8, FLG, FLT1, FLT3, FLT4, FMR1, FOXE3, FOXO1, FOXO3, FOXP3,
FRA1H, FRA2G, FRK, FRZB, FTO, FXN, FXYD1, FYN, G6PD, GAA, GAD1, GAD2, GALT, GAN, GATA1, GDF15, GFAP, GGT1, GH1, GHR, GHRL, GJA1, GJB1, GJB2, GNA11,
GNAQ, GPIHBP1, GPR143, GRB2, GRIA4, GRIN3A, GRM3, GSDME, GSTM1, GSTT1, GYG1, GZMA, H1-8, H19, H2AX, H6PD, HACD1, HACE1, HBA1, HBA2, HBB, HBG1, HCCAT5, HES1, HFE,
HGF, HIF1A, HLA-B, HLA-C, HLA-DQB1, HLA-DRB1, HLA-DRB3, HLA-E, HLA-G, HMGCL, HMMR, HNF1B, HNF4A, HNRNPH1, HPGD, HRAS, HS3ST5, HSD17B12, HSPA1A, HSPA4, HSPA5, HSPD1, HTRA1, HTRA2, HYDIN,
IDH1, IDH2, IDO1, IDS, IFI30, IFNB1, IFNG, IFNL3, IFNW1, IGF1, IGF2, IGFALS, IGFBP5, IKZF1, IL10, IL10RA, IL10RB, IL12B, IL13RA2, IL17A, IL1A, IL1B, IL2, IL23R, IL36RN,
IL4, IL6, IL7, IRAK1, IRGM, ITGA4, ITGAL, ITGAV, ITGB1, ITGB3, ITPA, ITPR1, JAG2, JAK2, JAK3, KCNA5, KCNH2, KCNJ2, KCNJ3, KCNQ1, KCNQ2, KDM1A, KDR, KISS1, KIT,
KLF1, KLK1, KLK10, KLK13, KLK14, KLK2, KLK3, KLK5, KLK6, KLK7, KLK8, KMT2A, KPNA1, KPNA4, KRAS, KRT19, KRT5, KRT7, LBP, LCAT, LCK, LCN2, LDLR, LEFTY1, LEFTY2,
LEP, LGALS3, LHCGR, LIF, LIN28A, LMNA, LOX, LOXL1, LPL, LRP1, LRP8, LRRK2, MAP2K7, MAP3K14, MAPT, MARS1, MASP1, MASP2, MAVS, MBL2, MCM9, MDM2, MDM4, MECP2, MEF2C,
MEIS1, MERTK, MET, MIA2, MIR125B1, MIR147B, MIR18A, MIR210, MIR223, MIR34A, MKI67, MLANA, MLH1, MMACHC, MMP2, MMP9, MOG, MPO, MRPL41, MSH2, MSTN, MT-CYB, MT-ND1, MTHFR, MUC1,
MUC2, MUC5B, MUTYH, MVK, MYC, MYCN, MYOC, MYOT, MYOZ1, MYOZ2, NBN, NDP, NECTIN1, NEIL1, NELFE, NES, NEU2, NEWENTRY, NF2, NFKBIA, NHERF1, NKX2-5, NLGN3, NLGN4X, NNMT,
NOBOX, NOD2, NOS2, NOS3, NOX1, NOX4, NPM1, NPPB, NPPC, NR1H4, NR1I2, NRAS, NRG1, NRP2, NSD2, NUCB2, NUMB, NXPH1, OBSCN, OCA2, OCIAD1, OCIAD2, OCRL, OGG1, OPA1,
OPA3, ORAI1, OXER1, OXTR, PAH, PAOX, PARK7, PARP1, PAX4, PCNA, PCSK4, PCYOX1, PDGFB, PDGFRA, PDPN, PDYN, PFN1, PGF, PGK1, PGR, PHEX, PHGDH, PIGA, PIK3CA, PIN1,
PINK1, PLA2G2A, PLAC1, PLAG1, PLTP, PMEL, PMEPA1, PML, PMP22, POLB, POLG, POLH, POLL, POMC, PON1, PON3, PPARD, PPARG, PPARGC1A, PPM1D, PRDX1, PRKAG2, PRKCA, PRKN, PRLR,
PRNP, PROC, PROCR, PROM1, PROP1, PRTFDC1, PSEN1, PSEN2, PSMA3, PSMB7, PTEN, PTGS1, PTGS2, PTH, PTK2B, PTPN13, PTPRC, PTPRD, PUM2, PYCARD, RACK1, RAD18, RAD51C, RAD51D, RAET1G,
RAP1GAP, RB1, RB1CC1, RBM10, RBP4, RD3, RELN, REST, RET, RETN, RGN, RGS4, RHD, RHOA, RHOC, RIGI, RLBP1, RPA1, RUNX1T1, RUNX2, RXFP1, SAG, SCARB1, SCGB2A2, SCN5A,
SCPEP1, SDHC, SEL1L, SELP, SERPINA1, SERPINA3, SERPINE1, SHC1, SHOX, SIGMAR1, SIL1, SIRT1, SLC22A5, SLC27A4, SLC2A2, SLC38A1, SLC67A1-AS, SLC6A4, SLCO1B1, SLX4, SMAD4, SMARCB1, SMN1, SMO, SMPD1,
SNCA, SOAT1, SOAT2, SOCS3, SOD1, SOD2, SOD3, SOX10, SPINT1, SPTA1, SPTB, SRF, SSTR3, ST14, STAT3, STMN1, SUCLG1, SUMO1, SYCP3, TARDBP, TBP, TBXA2R, TCEA2, TCF21, TECR,
TEK, TERC, TERT, TF, TFF1, TFRC, TGFB1, TGM5, THAP1, THPO, TIE1, TINF2, TK1, TLR2, TLR4, TLR5, TLR9, TMEM231, TMPRSS2, TMPRSS6, TNF, TNFRSF13B, TNFSF13, TNFSF13B, TNFSF14,
TNFSF4, TNNI3, TNNT2, TOMM40, TOP1, TOR1A, TP53, TP63, TPI1, TPM1, TPM2, TPM3, TPO, TPP2, TPT1, TRIM13, TRIM28, TRIM5, TRPC6, TSC1, TSC2, TSPYL1, TTC7A, TTK, TTN,
TTR, TUBB2A, TWIST2, U2AF2, UBTD2, UBTF, UCP1, UCP2, UCP3, UGT1A1, UMOD, UNC5C, USB1, VANGL1, VCAM1, VCP, VDR, VEGFA, VHL, VIP, VKORC1, VLDLR, VSX1, VWF, WDR33,
WIF1, WNT4, WNT5A, WT1, XIAP, XPA, YWHAE, YWHAG, YY1, ZBTB16, ZMYND11, ZNF382, ZYX

Gene set: very
